Disease: acrofrontofacionasal dysostosis 3
Species: Danio rerio
Database: Alliance of Genome Resources disease annotations
Description: An acrofrontofacionasal dysostosis that is characterized by multiple congenital anomalies and severely impaired psychomotor development and that has material basis in mutation in the NBAS gene on chromosome 2p24.
Identifier: DOID:0051104
Synonyms: AFFND3
Parent terms: is a acrofrontofacionasal dysostosis
Evidence codes: IEA electronic annotation

Associated genes (1):
- nbas (NBAS subunit of NRZ tethering complex): implicated via orthology, IEA based on NBAS (Hsa)
